Organism: Homo sapiens
Source: DSigDB
Evidence: kinase inhibitor profiling, GSK panel

Targets (1):
- GSK3A (glycogen synthase kinase 3 alpha): 14.34% of control activity at 1uM

Compound: SB-678557-A
